# Disorders of mineral metabolism

Organism: Homo sapiens
Source: Enrichr library PheWeb 2019
Set type: genes mapped to variants associated with a trait
Resource: http://pheweb.sph.umich.edu/

Genes (22):
PLXNA2, WWOX, MIR3667HG, GPRC5D, FER, CFAP251, TNIK, NUDT11, ASTN2, KDM4C, CHD9, GPRC5A, TAC1, MAT2B, ZMIZ1, ZNF521, CENPC, TSPYL5, MCTP1, GADL1, CEP85L, PPP1R36
